GO term: heparan-alpha-glucosaminide N-acetyltransferase activity
Species: Gallus gallus
Database: Gene Ontology annotations
Description: Catalysis of the reaction: alpha-D-glucosaminyl-[heparan sulfate](n) + acetyl-CoA = N-acetyl-alpha-D-glucosaminyl-[heparan sulfate](n) + CoA + H+.
Identifier: GO:0015019
Parent terms: is a N-acetyltransferase activity
Aspect: molecular function
Evidence codes: IBA biological aspect of ancestor

Genes annotated directly (1):
- HGSNAT (heparan-alpha-glucosaminide N-acetyltransferase): enables, IBA
